# tachycardia

Organism: Homo sapiens
Source: Harmonizome dataset HPO Gene-Disease Associations
Set type: phenotype
Association: gene-phenotype associations by mapping disease genes to disease phenotypes
Measurement: association by data aggregation

A rapid heartrate that exceeds the range of the normal resting heartrate for age. (Human Phenotype Ontology, HP_0001649)

Genes (63):
CNBP, RYR2, RYR1, NAA10, SDHD, LMNA, PGM1, TLL1, KCNJ5, KIF1B, TPM1, PPOX, DTNA, KCNQ1, JUP, SCN5A, SCN9A, ANK2, ELP1, SDHB, DST, TNNI3, GNAI2, FBP1, KCNE2,
SMAD3, CPOX, ABCC9, CTNNA3, CSRP3, NUP155, VHL, HCN4, PRKAG2, SCN3B, NEXN, EMD, KCNA5, CAVIN1, TSHR, HMBS, CLIC2, RET, KCNJ2, FMO3, NKX2-5, CACNB2, TNNT2, MYOZ2, PLN,
DMPK, DSP, SDHC, NPPA, SLC25A20, TMEM43, SCN4B, GJA5, GATAD1, JPH2, MYL2, CACNA1C, DSG2

Link: http://compbio.charite.de/hpoweb/showterm?id=HP:0001649
